ubiquitin recycling (GO:0010992)
Homo sapiens, miEAA, GO Annotations indirect mature

microRNAs (122):
hsa-miR-101-3p, hsa-miR-4755-3p, hsa-miR-92a-3p, hsa-miR-1-5p, hsa-miR-664b-3p, hsa-miR-503-5p, hsa-miR-1247-3p, hsa-miR-92a-1-5p, hsa-miR-663a, hsa-miR-3192-5p, hsa-miR-6840-3p, hsa-miR-6872-3p, hsa-miR-182-5p, hsa-miR-4252, hsa-miR-6744-3p, hsa-miR-1908-5p, hsa-miR-25-3p, hsa-miR-3065-5p, hsa-miR-7158-3p, hsa-miR-6516-5p, hsa-miR-4756-3p, hsa-miR-384, hsa-miR-656-3p, hsa-miR-6506-5p, hsa-miR-1302,
hsa-miR-1281, hsa-miR-3663-5p, hsa-miR-203b-3p, hsa-miR-548ba, hsa-miR-16-5p, hsa-miR-223-5p, hsa-miR-3617-5p, hsa-miR-4800-3p, hsa-miR-367-3p, hsa-miR-7-5p, hsa-miR-1304-3p, hsa-miR-203a-3p, hsa-miR-588, hsa-miR-182-3p, hsa-miR-619-5p, hsa-miR-4639-5p, hsa-miR-665, hsa-miR-1236-3p, hsa-miR-6807-5p, hsa-miR-572, hsa-miR-770-5p, hsa-miR-455-3p, hsa-miR-4327, hsa-miR-190a-3p, hsa-miR-6787-3p,
hsa-miR-25-5p, hsa-miR-5589-5p, hsa-miR-27a-3p, hsa-miR-4425, hsa-miR-510-3p, hsa-miR-6778-3p, hsa-miR-150-5p, hsa-miR-6823-5p, hsa-miR-155-3p, hsa-miR-4757-5p, hsa-miR-107, hsa-miR-548ag, hsa-miR-6878-3p, hsa-miR-4680-5p, hsa-miR-4701-5p, hsa-miR-5694, hsa-miR-2682-3p, hsa-miR-128-3p, hsa-miR-548ai, hsa-miR-5089-5p, hsa-miR-3529-3p, hsa-miR-7151-3p, hsa-miR-5011-5p, hsa-miR-570-5p, hsa-miR-4468,
hsa-miR-186-3p, hsa-miR-223-3p, hsa-miR-1228-3p, hsa-miR-32-5p, hsa-miR-6504-3p, hsa-miR-6817-3p, hsa-miR-4731-5p, hsa-miR-1303, hsa-miR-3922-3p, hsa-miR-3176, hsa-miR-590-3p, hsa-miR-4298, hsa-miR-552-3p, hsa-miR-6787-5p, hsa-miR-2276-3p, hsa-miR-3913-5p, hsa-miR-6728-3p, hsa-miR-6736-3p, hsa-miR-24-3p, hsa-miR-6890-3p, hsa-miR-641, hsa-miR-2052, hsa-miR-379-3p, hsa-miR-197-3p, hsa-miR-411-3p,
hsa-miR-6781-3p, hsa-miR-3122, hsa-miR-4772-3p, hsa-miR-6499-3p, hsa-miR-296-3p, hsa-miR-3116, hsa-miR-661, hsa-miR-4328, hsa-miR-877-3p, hsa-miR-380-3p, hsa-miR-4698, hsa-miR-4695-3p, hsa-miR-378a-5p, hsa-miR-4787-5p, hsa-miR-4495, hsa-miR-363-3p, hsa-miR-155-5p, hsa-miR-4635, hsa-miR-103a-3p, hsa-miR-6131, hsa-miR-144-3p, hsa-miR-579-3p
